hsa00603 Glycosphingolipid biosynthesis globo series
Homo sapiens, miEAA, miRWalk Pathways mature

microRNAs (15):
hsa-miR-132-3p, hsa-miR-192-5p, hsa-miR-193b-3p, hsa-miR-204-5p, hsa-miR-21-5p, hsa-miR-215-5p, hsa-miR-26b-5p, hsa-miR-324-3p, hsa-miR-331-3p, hsa-miR-335-5p, hsa-miR-375-3p, hsa-miR-484, hsa-miR-615-3p, hsa-miR-760, hsa-miR-769-5p
